Transcription factor: ETV5 (ETS variant transcription factor 5) (part 3 of 5)
Species: Homo sapiens
Database: UniBind robust binding sites
Method: ChIP-seq peaks with a well-placed motif match, within 1000 bases of a transcription start site; from most of the collection's experiments

Genes with a site, most supported first, continued:
MIR193A AC003101.2 UTP6 SUZ12 RHOT1 LNCMB1 AC026620.1 C17orf75 ZNF207 MIR632 PSMD11 CDK5R1 AC079336.1 MYO1D MYO1D-DT TMEM98 CCT6B ZNF830 LIG3 RFFL RAD51D NLE1 SLFN5 AC022916.1 ENSG00000289211
PEX12 AP2B1 RASL10B PGBDF TAF15 AC015849.2 RDM1 CCL16 ENSG00000275688 CCL15 CCL3L3 ZNHIT3 PIGW MYO19 GGNBP2 MRM1 ENSG00000275613 LHX1-DT LHX1 AATF ACACA TADA2A DUSP14 SYNRG AC243585.2
AC243571.2 DDX52 HNF1B SOCS7 ARHGAP23 LOC101929494 AC006449.1 MIR4726 LOC105371762 CISD3 PCGF2 LOC100287808 PIP4K2B CWC25 MIR4727 RPL23 SNORA21 MIR6779 LASP1NB AC006441.4 RDM1P5 CACNB1 RPL19 ENSG00000265460 FBXL20
AC005288.1 MED1 CDK12 STARD3 PNMT ERBB2 PGAP3 MIEN1 GRB7 IKZF3 GSDMB ORMDL3 GSDMA PSMD3 CSF3 ENSG00000265799 SNORD124 MIR6884 THRA NR1D1 MSL1 CASC3 WIPF2 CDC6 RARA
ENSG00000264655 ENSG00000279806 TNS4 LOC105371773 CCR7 SMARCE1 AC073508.3 KRT27 KRT10-AS1 KRT23 KRTAP3-1 KRT15 KRT19 KRT42P EIF1 GAST P3H4 FKBP10 KLHL11 ODAD4 NKIRAS2 DNAJC7 ZNF385C KAT2A RAB5C
ENSG00000267261 ENSG00000267658 GHDC STAT5B STAT5A STAT3 CAVIN1 ATP6V0A1 NAGLU ENSG00000266929 HSD17B1-AS1 MLX PSMC3IP AC067852.5 TUBG1 RETREG3 CNTNAP1 CCR10 RAMP2 RAMP2-AS1 VPS25 WNK4 BECN1 PSME3 MIR6781
AOC4P RNU6-287P G6PC1 PTGES3L-AARSD1 RUNDC1 PTGES3L RPL27 IFI35 VAT1 RND2 BRCA1 NBR2 ENSG00000267595 NBR1 ENSG00000267002 TMEM106A LOC124904138 LINC00910 ENSG00000237888 DHX8 ETV4 LINC02594 WHSC1L2P MPP3 MPP2
ENSG00000267166 AC007993.2 PPY PYY NAGS TMEM101 LSM12 G6PC3 LOC105371789 HDAC5 HROB TMUB2 ASB16-AS1 ATXN7L3 UBTF SLC25A39 LOC124904009 GRN FAM171A2 ENSG00000267634 ITGA2B GPATCH8 DBF4B ADAM11 GJC1
EFTUD2 DNAAF19 KIF18B ENSG00000267334 C1QL1 NMT1 DCAKD MIR6784 PLCD3 ACBD4 HEXIM1 AC142472.1 HEXIM2 ENSG00000224505 FMNL1 ENSG00000267121 ENSG00000233483 ENSG00000267278 MAP3K14 ARHGAP27 PLEKHM1 ENSG00000264070 ENSG00000291175 CRHR1 KANSL1
KANSL1-AS1 ENSG00000262539 ENSG00000289729 WNT3 GOSR2 ENSG00000261886 ENSG00000262633 ENSG00000291209 ENSG00000262879 CDC27 NPEPPS KPNB1 KPNB1-DT TBX21 OSBPL7 LRRC46 MRPL10 SCRN2 AC018521.3 SP2 ENSG00000264920 AC018521.6 PNPO ENSG00000234494 CDK5RAP3
COPZ2 MIR152 SNX11 HOXB7 HOXB9 MIR3185 AC091179.1 UBE2Z ENSG00000248278 SNF8 ENSG00000289021 ENSG00000251461 B4GALNT2 PHOSPHO1 FLJ40194 ZNF652 ZNF652-AS1 PHB1 NGFR AC006487.2 NXPH3 SPOP SLC35B1 AC015795.1 FAM117A
KAT7 AC027801.1 ENSG00000249176 DLX4 DLX3 AC009720.1 ITGA3 PICART1 PDK2 AC002401.4 SAMD14 H1-9P COL1A1 MRPL27 EME1 LRRC59 CHAD RSAD1 EPN3 SPATA20 ANKRD40 LUC7L3 ANKRD40CL MIR8059 AC091062.1
TOB1 TOB1-AS1 AC005920.1 AC005920.3 NME1-NME2 NME1 NME2 MBTD1 UTP18 AC005823.2 TOM1L1 HLF AC007638.1 MMD PCTP NOG RNU6-1158P TRIM25 AC015912.3 COIL AKAP1 AKAP1-DT AC007114.2 ENSG00000279555 MSI2
CUEDC1 ENSG00000264914 AC015813.4 VEZF1 ENSG00000280233 AC015813.1 SRSF1 ENSG00000266086 ENSG00000279069 DYNLL2 DYNLL2-DT MKS1 LPO LOC105371841 ENSG00000286788 TSPOAP1-AS1 MIR4736 SUPT4H1 RNF43 ENSG00000285897 MTMR4 ENSG00000289147 SEPTIN4-AS1 LOC124904154 ENSG00000290039
RAD51C TEX14 IGBP1C TRIM37 LOC124904039 PRR11 SKA2 SMG8 YPEL2 DHX40 CLTC AC091271.1 VMP1 PTRH2 RNFT1 RNFT1-DT HEATR6 ENSG00000267416 LOC100996660 AC025048.7 AC025048.1 USP32 ENSG00000213228 APPBP2 ENSG00000259349
PPM1D BCAS3 AC005746.1 TBX2 AC005746.2 ENSG00000267280 AC005901.1 BRIP1 INTS2 MED13 ENSG00000289293 METTL2A TLK2 MRC2 LOC107985020 ENSG00000279713 AC005828.4 CYB561 ACE ENSG00000264813 ACE3P DCAF7 ENSG00000288894 TACO1 MAP3K3
LIMD2 STRADA CCDC47 DDX42 PSMC5 FTSJ3 SMARCD2 TCAM1P GH2 PRR29 ICAM2 ERN1 ENSG00000289957 SNORD104 SNHG25 SNORA50C ENSG00000281311 TEX2 PECAM1 POLG2 DDX5 CEP95 SMURF2 ENSG00000291117 LRRC37A3
ENSG00000264057 AMZ2P1 GNA13 AXIN2 CEP112 APOH PRKCA ENSG00000264630 PSMD12 NOL11 BPTF C17orf58 ENSG00000266117 ENSG00000237854 LOC124904048 ENSG00000291214 ENSG00000267472 AMZ2 AC005332.1 SLC16A6 ARSG PRKAR1A ABCA5 MAP2K6 ENSG00000267653
KCNJ2 KCNJ2-AS1 ENSG00000228639 LINC01152 ENSG00000288605 SOX9-AS1 ENSG00000227036 ENSG00000266501 SLC39A11 AC097641.2 VCF1 MTNAP1 CPSF4L CDC42EP4 LINC00469 RPL38 TTYH2 MGC16275 GPR142 RAB37 NAT9 SLC38A12 FDXR HID1 CDR2L
MRPL58 ATP5PD KCTD2 SLC16A5 ARMC7 NT5C ENSG00000279035 JPT1 SUMO2 NUP85 MRPS7 GGA3 MIF4GD MIF4GD-DT SLC25A19 GRB2 ENSG00000265342 MIR3678 MIR6785 CASKIN2 TSEN54 LLGL2 MYO15B SMIM5 ERLN
RECQL5 SAP30BP AC087749.2 ITGB4 GALK1 H3-3B UNK MIR4738 UNC13D WBP2 TRIM65 AC087289.2 MRPL38 FBF1 ACOX1 TEN1 TEN1-CDK3 EXOC7 RNF157-AS1 RNF157 UBALD2 ENSG00000267518 SPHK1 AANAT UBE2O
CYGB AC015802.5 SNHG16 AC015802.4 AC015802.1 LOC122455342 LOC105274304 MXRA7 JMJD6 METTL23 MFSD11 SRSF2 MIR636 SNHG20 SEC14L1 SCARNA16 MIR6516 SEPTIN9 LOC400622 ENSG00000267506 TNRC6C TMC6 ENSG00000283914 ENSG00000279886 ENSG00000267737
SOCS3 SOCS3-DT PGS1 LOC100419624 SCAT1 CYTH1 USP36 TIMP2 LGALS3BP CANT1 C1QTNF1-AS1 C1QTNF1 ENGASE CBX2 CBX8 CBX4 AC100791.1 LINC01978 LINC01979 AC100791.3 TBC1D16 CCDC40 MIR1268B GAA SLC26A11
SGSH RNF213 ENDOV RNF213-AS1 AC120024.1 AC127496.6 AC127496.5 BAIAP2 BAIAP2-DT LMTK1 PVALEF CEP131 TEPSIN NDUFAF8 SLC38A10 ENSG00000185168 TMEM105 RENO1 ENSG00000263154 AC110285.5 ENSG00000279692 MIR4740 ACTG1 ENSG00000289182 AC139149.1
FAAP100 NPLOC4 TSPAN10 PDE6G CCDC137 OXLD1 HGS ARL16 AC139530.1 ENSG00000262660 MRPL12 GCGR MCRIP1 ARHGDIA ANAPC11 ALYREF NPB PCYT2 SIRT7 PYCR1 ASPSCR1 GPS1 RFNG DUS1L SLC16A3
ENSG00000280407 CSNK1D ENSG00000287737 AC132872.1 LINC01970 CD7 TEX19 HEXD OGFOD3 ENSG00000279066 CYBC1 AC132938.6 NARF NARF-AS2 ENSG00000279744 FOXK2 AC124283.1 WDR45B ENSG00000279613 RAB40B ENSG00000289945 FN3KRP ENSG00000263063 AC087222.1 QTGAL
METRNL AP001178.3 TYMS ENSG00000176912 AP001178.1 ENOSF1 YES1 AP000894.4 ENSG00000266575 NDC80 METTL4 SMCHD1 CBX3P2 LPIN2 MYL12A AP005329.3 MYL12B MYL12-AS1 AP001025.1 TGIF1 GAPLINC ENSG00000262001 DLGAP1-AS6 AP002478.2 DLGAP1-AS5
AP005203.1 LINC00667 ENSG00000264575 AP001496.2 ZBTB14 MIR3976HG MIR4317 L3MBTL4 PTPRM RAB12 NDUFV2 ENSG00000265257 ENSG00000288939 ANKRD12 NDUFV2-AS1 RALBP1 PPP4R1 ENSG00000263627 ENSG00000212572 VAPA AC006238.1 NAPG PIEZO2 MIR7153 GNAL
CHMP1B AP005137.2 MPPE1 AP001269.4 TUBB6 AFG3L2 PRELID3A PSMG2 SPIRE1 PTPN2 ENSG00000267570 SEH1L CEP192 ENSG00000266969 ENSG00000267656 LDLRAD4 RNMT MIMS1 ZNF519 ANKRD20A5P CYP4F35P RNU6-316P ESCO1 SNRPD1 ABHD3
MIB1 GATA6 GATA6-AS1 RBBP8 AC090912.1 MIR4741 AC011731.1 SLC35D4 RIOK3 RMC1 NPC1 LAMA3 LINC02958 TTC39C TTC39C-AS1 IMPACT ZNF521 SS18 CDH2 DSC3 B4GALT6 AC017100.1 TRAPPC8 AC009831.1 ENSG00000280380
RNF125 ENSG00000263917 ENSG00000228835 DTNA ENSG00000289867 MAPRE2 ZNF397 ZSCAN30 ZNF271P AC011815.1 ZNF24 ZNF396 INO80C ENSG00000267140 ENSG00000289891 GALNT1 AC090229.1 RMP24 ENSG00000278986 RPRD1A ELP2 SLC39A6 ENSG00000288917 FHOD3 MIR924HG
LINC01902 PIK3C3 SETBP1 SETBP1-DT ATP5F1A HAUS1 ARK2N PIAS2 KATNAL2 HDHD2 IER3IP1 ENSG00000267228 RNU6-1131P MIR4527HG SMAD2 ZBTB7C CTIF ENSG00000279629 C18orf32 AC100778.3 MIR1539 RPL17-C18orf32 RPL17 SNORD58B LIPG
ACAA2 SCARNA17 ENSG00000252139 ENSG00000267322 ENSG00000266997 MYO5B CFAP53 MBD1 CXXC1 SKA1 ME2 ELAC1 ENSG00000267699 MEX3C MBD2 POLI ENSG00000277324 RAB27B CCDC68 TXNL1 WDR7 FECH NARS1 ATP8B1-AS1 AC027097.2
ENSG00000267396 MALT1 MALT1-AS1 SEC11C PMAIP1 RELCH PIGN ZCCHC2 KDSR KDSR-DT VPS4B SERPINB8 LOC105372165 TMX3 DOK6 ENSG00000279221 RTTN LOC105372180 SOCS6 LINC01909 LINC01910 ENSG00000288828 RNA5SP460 TIMM21 FBXO15
CYB5A AC090398.2 CNDP2 ZNF407 ZNF407-AS1 AC015819.2 PTGR3 TSHZ1 ZNF516 ZNF516-DT ENSG00000266256 ZNF236 ZNF236-DT ENSG00000278330 MBP AC123786.3 ATP9B ENSG00000279397 CTDP1 CTDP1-DT AC068473.5 SLC66A2 HSBP1L1 ADNP2 PARD6G-AS1
OR4G3P ENSG00000282508 PLPP2 MIER2 MADCAM1 TPGS1 BSG ENSG00000267751 HCN2 ENSG00000267036 POLRMT FGF22 FSTL3 MISP ENSG00000267530 LOC101928450 PTBP1 AZU1 CFD R3HDM4 WDR18 AC004528.1 TMEM259 RNU6-2 ARHGAP45
ENSG00000290166 SBNO2 ENSG00000267736 STK11 CBARP ENSG00000267778 ATP5F1D MIDN CIRBP FAM174C RPS15P9 PWWP3A ENSG00000279488 NDUFS7 ENSG00000248015 DAZAP1 RPS15 C19orf25 REEP6 PLK5 AC027307.1 ADAMTSL5 MEX3D UQCR11 ENSG00000267059
TCF3 AC005256.1 ATP8B3 REXO1 AC012615.4 KLF16 AC012615.1 ABHD17A ADAT3 SCAMP4 CSNK1G2 IZUMO4 MOB3A AP3D1 PLEKHJ1 SF3A2 MIR6789 JSRP1 PEAK3 LINGO3 AC005258.2 TIMM13 LMNB2 LINC01775 RNU6-993P
MIR7850 AC092068.1 AC092068.3 GNG7 SLC39A3 ENSG00000267001 SGTA THOP1 ZNF555 ZNF556 ZNF77 ENSG00000288906 TLE6 AC005944.1 TLE5 GNA11 GNA15-DT NCLN DOHH FZR1 TEKTIP1 MFSD12 AC005786.2 HMG20B TBXA2R
CACTIN-AS1 PIP5K1C TJP3 APBA3 MRPL54 ZFR2 ENSG00000289254 DAPK3 EEF2 PIAS4 SIRT6 ANKRD24 EBI3 YJU2 ENSG00000280247 TMIGD2 STAP2 MPND AC007292.2 ENSG00000267980 ENSG00000280239 UBXN6 AC011498.1 PLIN4 PLIN5
LRG1 ENSG00000267385 TIPE1 AC005339.1 MYDGF DPP9 MIR7-3HG FEM1A AC005523.1 ENSG00000290068 TICAM1 UHRF1 LOC105372253 PTPRS SAFB2 SAFB RPL36 HSD11B1L MICOS13 CATSPERD LONP1 DUS3L FUT6 FUT5 NDUFA11
ENSG00000267740 CAPS AC104532.2 MLLT1 CLPP AC011491.3 ALKBH7 GTF2F1 ENSG00000214347 MIR6790 KHSRP SLC25A23 CRB3 TNFSF9 TNFSF14 C3 TRIP10 GPR108 MIR6791 ZNF557 MBD3L3 INSR ARHGEF18 ENSG00000267852 PEX11G
ZNF358 MCOLN1 PNPLA6 CAMSAP3 XAB2 PET100 ENSG00000268400 STXBP2 AC008763.1 TRAPPC5 FCER2 PRR36 LRRC8E RNA5SP463 SNAPC2 CTXN1 ENSG00000269139 ELAVL1 ENSG00000289255 FBN3 CERS4 AC022146.2 ENSG00000167774 RPS28 NDUFA7
ANGPTL4 MIR4999 RAB11B RAB11B-AS1 MARCHF2 HNRNPM ENSG00000279827 ZNF414 ENSG00000267986 NFILZ ZNF558 MBD3L1 AC008734.2 ZNF317 ZNF699 ZNF266 ENSG00000287275 ZNF426 ZNF426-DT ZNF121 ZNF561 ZNF561-AS1 ZNF562 ENSG00000196605 ENSG00000266950
FBXL12 UBL5 PIN1 PIN1-DT OLFM2 SHFL AC020931.1 ANGPTL6 PPAN PPAN-P2RY11 EIF3G DNMT1 MIR4322 S1PR2 MRPL4 AC011511.3 ICAM1 ICAM5 ICAM3 TYK2 CDC37 MIR1181 PDE4A S1PR5 ATG4D
KRI1 CDKN2D ILF3 ILF3-DT QTRT1 DNM2 MIR638 TMED1 C19orf38 HIKESHIP2 CARM1 YIPF2 TIMM29 SMARCA4 MIR6886 KANK2 ENSG00000267082 ANGPTL8 ENSG00000267174 RAB3D SWSAP1 AC024575.1 EPOR RGL3 PRKCSH
ODAD3 MIR7974 ZNF653 ENSG00000267477 ECSIT CNN1 ELOF1 ZNF833P ENSG00000289985 ZNF823 ZNF441 ZNF491 AC008543.5 ZNF439 ZNF69 ZNF700 ENSG00000267179 ZNF763 ZNF433-AS1 ENSG00000286098 ZNF433 ENSG00000257355 ZNF878 ZNF844 ZNF20
ENSG00000213297 ZNF625 ZNF136 ZNF44 ZNF442 ZNF799 ENSG00000268744 ZNF443 ENSG00000268870 ZNF709 ENSG00000269755 ENSG00000196826 ZNF564 ENSG00000269693 ZNF791 ZNF490 MAN2B1 WDR83 WDR83OS ENSG00000269590 DHPS ENSG00000285589 FBXW9 TNPO2 TRIR
GET3 HOOK2 AC018761.3 JUNB AC018761.2 RNASEH2A RTBDN-AS1 RTBDN FARSA RAD23A LYL1 TRMT1 STX10 IER2 YJU2B MRI1 C19orf53 AC008686.1 ZSWIM4 ENSG00000267582 MIR27A MIR23A MIR24-2 ENSG00000267519 BRME1
CC2D1A PODNL1 DCAF15 AC022098.2 IL27RA PALM3 MISP3 PRKACA SMIM46 LOC124904642 ADGRL1-AS1 ADGRL1 AC011509.3 ENSG00000266913 ADGRE5 DDX39A PKN1 PTGER1 DNAJB1 NDUFB7 ADGRE3 ZNF333 ADGRE2 HACL2 AKAP8
AC005785.1 WIZ MIR1470 PGLYRP2 ENSG00000269516 CYP4F3 CYP4F12 AC004597.1 CYP4F36P CYP4F11 OR1AB1P TPM4 RAB8A HSH2D FAM32A AP1M1 AC020911.3 KLF2 C19orf44 CALR3 CHERP AC008764.6 SLC35E1 LOC105372295 MED26
ENSG00000141979 TMEM38A SMIM7 ENSG00000268790 MYO9B HAUS8 USE1 OCEL1 USHBP1 BABAM1 ENSG00000269307 MRPL34 DDA1 PLVAP BST2 BISPR MVB12A AC010319.3 SLC27A1 PGLS PGLS-DT NIBAN3 COLGALT1 MAP1S FCHO1
JAK3 RPL18A CCDC124 ARRDC2 ENSG00000279172 ENSG00000273654 RPS18P13 IL12RB1 MAST3 PIK3R2 ENSG00000268173 ENSG00000269145 IFI30 MPV17L2 RAB3A AC005759.1 PDE4C IQCN MIR3188 LSM4 PGPEP1 GDF15 MIR3189 ISYNA1 ELL
FKBP8 KXD1 UBA52 REX1BD CRLF1 TMEM59L CRTC1 UPF1 COPE DDX49 HOMER3 ENSG00000269019 SUGP2 ARMC6 SLC25A42 ENSG00000288837 ENSG00000213999 ENSG00000064489 RFXANK BORCS8 NR2C2AP ENSG00000280282 TM6SF2 ENSG00000267629 SUGP1
MAU2 GATAD2A TSSK6 NDUFA13 ENSG00000258674 GMIP ATP13A1 ZNF101 ZNF14 ENSG00000266904 ZNF56P ZNF253 ZNF682 ZNF90 ZNF486 ZNF737 ZNF626 ENSG00000269110 ZNF66 ZNF85 ZNF714 ZNF431 ZNF708 ZNF738 ZNF493
ZNF429 ZNF43 ZNF724 ENSG00000269107 ENSG00000283201 AC092329.4 ZNF91 ZNF675 ZNF254 AC092279.1 LINC00662 LINC02987 UQCRFS1 UQCRFS1-DT POP4 PLEKHF1 C19orf12 ENSG00000289030 CCNE1 AC008798.2 URI1 ZNF536 AC005597.1 ZNF507 DPY19L3
DPY19L3-DT SLC7A9 CEP89 FAAP24 ENSG00000267611 RHPN2 GPATCH1 ENSG00000289378 LRP3 ENSG00000267714 AC008738.6 CEBPG KCTD15 LSM14A GARRE1 GPI PDCD2L UBA2 LOC124904695 ENSG00000271049 ZNF181 AC020910.5 ZNF599 ZNF30 ENSG00000270876
GRAMD1A ENSG00000269303 SCN1B HPN FXYD3 LGI4 LSR AC002128.2 AC002128.1 ENSG00000288942 USF2 ENSG00000289845 MIR5196 AC002511.1 ENSG00000288731 ENSG00000289246 DMKN GAPDHS TMEM147 TMEM147-AS1 RBM42 COX6B1 KMT2B IGFLR1 U2AF1L4
ENSG00000188223 PSENEN ENSG00000267120 LIN37 PROSER3 ARHGAP33 PRODH2 NPHS1 NFKBID HCST ENSG00000280194 TYROBP LRFN3 SDHAF1 CAPNS1 ZNF146 ZNF565 ZFP14 ZFP82 ZNF566 ZNF566-AS1 AC092295.1 ZNF260 ZNF529 ZNF529-AS1
ZNF382 ZNF461 ZNF567 ENSG00000225975 ZNF850 ZNF850-DT ZNF790 ZNF345 ENSG00000291239 ZNF829 ZNF568 ZNF420 AC010632.1 ZNF585A ZNF585B ZNF383 ZNF875 ZNF570 ZNF569 ZNF540 ZNF571 ZFP30 ZNF781 ZNF607 ENSG00000267552
ZNF573 ENSG00000267422 SIPA1L3 WDR87 DPF1 SPINT2 YIF1B CATSPERG AC005625.1 PSMD8 GGN SPRED3 TSLIG3C MAP4K1 EIF3K ENSG00000267375 AC022144.1 CAPN12 AC104534.1 ECH1 HNRNPL RINL SIRT2 NFKBIB SARS2
MRPS12 FBXO17 PAK4 ENSG00000268510 GMFG ENSG00000290031 SAMD4B AC011445.2 PAF1 MED29 PLEKHG2 RPS16 SUPT5H TIMM50 DLL3 SELENOV EID2B AC011500.3 EID2 FBL ENSG00000187534 PSMC4 ZNF546 ZNF780B ZNF780A
AC005614.1 ENSG00000269749 AKT2 PLD3 C19orf47 PRX SERTAD1 AC010271.2 SHKBP1 LTBP4 ITPKC COQ8B SNRPA ACTMAP ENSG00000268975 RAB4B ENSG00000171570 EGLN2 CYP2S1 AXL HNRNPUL1 CCDC97 LOC105372401 TMEM91 TGFB1
B9D2 ENSG00000255730 EXOSC5 BCKDHA AC011462.2 DMAC2 ERICH4 PCAT19 RPS19 ARHGEF1 ERFL DEDD2 ERF ENSG00000268643 CIC PAFAH1B3 PRR19 MEGF8 ENSG00000213904 AC011497.1 CEACAM1 PHLDB3 ZNF575 ETHE1 XRCC1
PINLYP L34079.3 IRGQ CADM4 SMG9 KCNN4 ZNF283 AC006213.2 ENSG00000267191 ZNF45 ZNF221 ZNF155 ZNF230 ZNF230-DT ZNF222 ENSG00000267022 ENSG00000267144 ZNF223 ZNF284 ZNF224 ZNF225-AS1 ZNF225 ZNF234 ENSG00000289428 ZNF226
AC138470.2 ZNF227 ZNF233 ZNF235 ZNF112 ENSG00000267173 ZNF285 ZNF180 PVR CEACAM16-AS1 ENSG00000236807 LOC124900431 CBLC BCAM TOMM40 ENSG00000267282 ENSG00000224916 APOC4 APOC2 CLPTM1 CLASRP ZNF296 GEMIN7 PPP1R37 ENSG00000267348
NKPD1 TRAPPC6A BLOC1S3 EXOC3L2 MARK4 PPP1R13L ERCC1 RTN2 PPM1N OPA3 EML2 MIR330 EML2-AS1 GIPR QPCTL SNRPD2 ENSG00000279407 FBXO46 SIX5 DMWD SYMPK IRF2BP1 MYPOP NANOS2 CCDC61
ENSG00000268401 HIF3A ENSG00000269151 CALM3 PPP5D1P ENSG00000279161 DACT3 DACT3-AS1 PRKD2 SLC1A5 AC008622.2 NPAS1 TMEM160 ZC3H4 SAE1 MIR3190 MIR3191 BBC3 LOC124904731 CCDC9 AC008532.1 INAFM1 C5AR1 C5AR2 DHX34
ENSG00000288827 KPTN ENSG00000268061 BICRA AC010519.1 BICRA-AS2 NOP53 SELENOW TPRX2 SULT2A1 PLA2G4C LIG1 ZSWIM9 AC011466.1 CARD8 CARD8-AS1 ZNF114 ENSG00000268186 ODAD1 EMP3 SYNGR4 TMEM143 GRIN2D GRWD1 CYTH2
LOC105372430 LMTK3 SULT2B1 SACK1E SPHK2 AC022154.1 DBP SEC1P FUT2 MAMSTR IZUMO1 RNU6-317P LOC105372432 HSD17B14 PLEKHA4 PPP1R15A TULP2 NUCB1 DHDH BAX AC026803.2 GYS1 RUVBL2 CGB2 ENSG00000267335
CGB1 SNRNP70 PPFIA3 C19orf73 HRC TRPM4 AC011450.1 ENSG00000268157 TEAD2 DKKL1 PIH1D1 FLT3LG ENSG00000273189 RPL13A RPS11 MIR150 FCGRT PRRG2 NOSIP PRR12 RRAS BCL2L12 IRF3 PRMT1 MIR5088
ADM5 AC011495.3 AP2A1 LOC105372435 MED25 PTOV1-AS1 MIR4749 AC018766.1 PNKP TBC1D17 AKT1S1 VRK3 ZNF473 ENSG00000269540 KCNC3 AC008655.2 NR1H2 JOSD2 SMIM47 AC010325.2 C19orf48P KLK6 CTU1 SIGLEC7 ENSG00000267905
VSIG10L NKG7 LIM2 ENSG00000268889 ZNF175 ENSG00000289967 ENSG00000269388 LINC01530 SPACA6 FPR1 ZNF649 ZNF613 ZNF350 ZNF614 ZNF432 AC011468.5 ZNF841 ZNF616 PPP2R1A ZNF836 ENSG00000267827 AC010320.1 ZNF766 ZNF480 AC010320.3
ZNF610 ZNF528 ZNF528-AS1 ZNF808 ZNF701 LOC137778871 ZNF83 LOC122539214 ENSG00000288953 ZNF600 ZNF28 ZNF468 ZNF888 ENSG00000269646 ZNF321P ZNF816 ZNF816-ZNF321P ZNF160 ZNF415 ZNF347 ENSG00000291131 ZNF845 ZNF525 ZNF765 ZNF761
TPM3P9 ZNF813 ZNF331 ENSG00000270347 ENSG00000269842 MYADM PRKCG OSCAR NDUFA3 PRPF31 TFPT LENG1 TMC4 MBOAT7 TSEN34 RPS9 AC245052.1 LAIR1 AC245884.8 LENG8 LENG8-AS1 LENG9 RDH13 PPP1R12C AC010327.8
TNNT1 LOC124904795 SYT5 PTPRH AC010327.5 AC010327.7 TMEM86B MIR6804 ENSG00000276570 HSPBP1 COX6B2 IL11 TMEM190 AC020922.3 RPL28 ISOC2 ENSG00000279063 ZNF628 ENSG00000269859 NAT14 SBK2 SBK3 ZNF579 ZNF524 FIZ1
ZNF865 ZNF581 CCDC106 U2AF2 EPN1 AC008735.2 LINC01864 ZNF787 ZNF444 ZSCAN5A ZSCAN5A-AS1 AC006116.9 ZNF542P ZNF582 ZNF582-DT ZNF71 ZIM2-AS1 RPL7AP69 ZNF264 ZNF805 ZNF460 ZNF460-AS1 ZNF304 AC005261.2 ZNF547
TRAPPC2B ENSG00000268133 ZNF548 ENSG00000269533 ZNF17 ZNF749 ZNF772 ENSG00000268163 ENSG00000268266 ZNF419 ENSG00000268107 ZNF773 ZNF549 ZNF550 ZNF416 ZIK1 ZNF530 ZNF134 ZNF211 ZNF551 ENSG00000269026 ZNF776 ZNF552 ENSG00000268750 ZNF587B
ZNF587 ZNF417 ENSG00000269476 ZNF256 ZNF606 ZNF606-AS1 ZNF329 LOC124904784 ZNF544 ENSG00000283515 ZNF8-ERVK3-1 ZNF8-DT ZNF8 ERVK3-1 ZSCAN22 LOC105372480 A1BG ZNF497 ENSG00000252211 ENSG00000268230 ENSG00000269054 ZNF837 RPS5 MIR4754 RNF225
ZNF324B ZNF324 ZNF446 AC012313.7 SLC27A5 ZBTB45 CHMP2A ENSG00000267858 MZF1 RPL23AP79 FAM110C SH3YL1 TMEM18 TMEM18-DT ENSG00000290112 EIPR1 TRAPPC12 ADI1 LOC124907725 AC108488.1 RNASEH1 RNASEH1-DT ENSG00000286905 RPS7 LOC124907726
ENSG00000289136 ALLC RSAD2 CMPK2 GRASLND ENSG00000236790 ID2-AS1 ID2 KIDINS220 ENSG00000244310 AC093904.1 ASAP2 ITGB1BP1 CPSF3 IAH1 ADAM17 ENSG00000271855 YWHAQ TAF1B ENSG00000289033 AC104794.3 KLF11 CYS1 RRM2 HPCAL1
NOL10 RN7SL832P PDIA6 KCNF1 FLJ33534 CIMIP5 SLC66A3 ROCK2 ENSG00000230952 E2F6 GREB1 LOC100506405 MIR3681HG TRIB2 AC011897.1 AC068286.1 NBAS DDX1 ENSG00000279663 AC008164.1 RAD51AP2 VSNL1 SMC6 GEN1 KCNS3
RDH14 LINC01376 MIR4757 OSR1 TTC32 ENSG00000271991 WDR35 WDR35-DT MATN3 LAPTM4A ENSG00000223734 HS1BP3 GDF7 LDAH APOB LOC100507562 AC012506.2 ATAD2B UBXN2A RNU6-370P WDCP SF3B6 FAM228B TP53I3 PFN4
ENSG00000276087 ITSN2 ENSG00000286829 NCOA1 CENPO PTRHD1 DNAJC27 DNAJC27-AS1 EFR3B POMC DTNB ASXL2 ENSG00000217718 RAB10 ENSG00000286707 SELENOI ADGRF3 CIMIP2C SLC35F6 MAPRE3 TMEM214 AGBL5 OST4 KHK CGREF1
ABHD1 PREB TCF23 SLC5A6 ATRAID MPV17 GTF3C2 GTF3C2-AS2 EIF2B4 SNX17 ZNF513 PPM1G ZNF512 ENSG00000259080 CCDC121 GPN1 SUPT7L SLC4A1AP MRPL33 BABAM2 RBKS PPP1CB LOC100505774 WDR43 YPEL5
LCLAT1 EHD3 MEMO1 DPY30 ENSG00000288937 SPAST SLC30A6 SLC30A6-DT YIPF4 BIRC6 TTC27 ENSG00000119812 FEZ2 HEATR5B GPATCH11 SULT6B1 CEBPZOS NDUFAF7 CEBPZ PRKD3 PRKD3-DT ENSG00000285925 CDC42EP3 RMDN2 CYP1B1
CYP1B1-AS1 AC016995.1 LINC02613 HNRNPLL GALM SRSF7 GEMIN6 SOS1 MAP4K3 MAP4K3-DT TMEM178A RNU4-63P AC013480.1 PKDCC EML4 EML4-AS1 COX7A2L MTA3 ENSG00000232202 LINC01819 LINC02590 AC010883.3 THADA C1GALT1C1L ABCG5
ABCG8 LRPPRC ENSG00000288707 PPM1B ENSG00000273106 ENSG00000285542 LINC01833 ENSG00000274547 ENSG00000276048 SRBD1 PRKCE LINC01820 RHOQ ATP6V1E2 CRIPT PIGF SOCS5 ENSG00000222005 TTC7A MCFD2 AC093732.1 AC073283.1 BCYRN1 EPCAM ENSG00000234690
RN7SKP119 MSH2 MSH6 FBXO11 LOC100506235 FOXN2 LOC105374593 PPP1R21 ENSG00000272663 NRXN1 ERLEC1 ENSG00000115239 PSME4 ACYP2 ENSG00000289065 CIMIP6 SPTBN1 AC092839.2 EML6 RTN4 ENSG00000290071 RPS27A CLHC1 MTIF2 PRORSD1P
CCDC88A CFAP36 PPP4R3B-DT PPP4R3B PNPT1 CCDC85A VRK2 AC068193.1 FANCL AC007250.1 ENSG00000228590 BCL11A PAPOLG REL REL-DT PUS10 PEX13 SANBR ENSG00000212978 DEMA1 AHSA2P USP34 USP34-DT XPO1 ENSG00000213486
LOC107985767 ENSG00000289855 B3GNT2 MDH1 WDPCP UGP2 ENSG00000289943 VPS54 AC012368.1 LGALSL AFTPH ENSG00000260101 ENSG00000226756 SERTAD2 ENSG00000288986 RN7SL211P SLC1A4 CEP68 LINC02245 RAB1A ACTR2 ENSG00000273763 SPRED2 AC012370.1 LOC105369167
RN7SL635P LINC03050 MEIS1 LINC01829 ETAA1 C1D ENSG00000284932 PNO1 DNAAF10 PPP3R1 AC017083.1 APLF FBXO48 PROKR1 LINC01890 ANTXR1 GFPT1 AAK1 AC092431.1 ANXA4 GMCL1 SNRNP27 MXD1 PCBP1 PCBP1-AS1
C2orf42 TIA1 PCYOX1 SNRPG TIMCC AC022201.2 AC022201.1 TGFA FIGLA LINC01143 ATP6V1B1 OR7E91P NAGK AC007881.3 MCEE MPHOSPH10 PAIP2B ZNF638 DYSF ENSG00000289615 CYP26B1 EXOC6B AC012366.1 RAB11FIP5 AC010913.1
SMYD5 CCT7 FBXO41 EGR4 ALMS1 ENSG00000285068 NAT8 ALMS1P1 TPRKB DUSP11 STAMBP DGUOK DGUOK-AS1 TET3 AC073046.1 ENSG00000257800 MOB1A SLC4A5 DCTN1 C2orf81 AC005041.4 WDR54 ENSG00000159239 RTKN INO80B
INO80B-WBP1 WBP1 MOGS AC005041.5 MRPL53 LBX2 LBX2-AS1 AC005041.3 TLX2 DQX1 AUP1 HTRA2 DOK1 LOXL3 SEMA4F LOC102724497 HK2 LINC01291 LINC01293 POLE4 TACR1-AS1 TACR1 EVA1A GCFC2 AC005034.6
CTNNA2 ENSG00000229385 SUCLG1 ENSG00000289076 DNAH6 TMSB10 KCMF1 ENSG00000290085 LINC01964 TGOLN2 ENSG00000290110 RETSAT ELMOD3 CAPG AC062037.3 SH2D6 MAT2A PARTICL GGCX VAMP8 RNF181 ENSG00000288858 TMEM150A USP39 C2orf68
RNU1-38P ATOH8 ENSG00000229498 ST3GAL5 ENSG00000232504 POLR1A PTCD3 IMMT AC009309.1 KDM3A CHMP3 RNF103 RMND5A RNF103-CHMP3 CD8A CD8B ENSG00000291013 ENSG00000266931 ANAPC1P2 AC092651.3 CYTOR ENSG00000284879 KRCC1 FABP1 EIF2AK3
EIF2AK3-DT RPIA LSP1P4 ENSG00000213355 CYP4F32P FAM95A ANKRD20A8P ENSG00000287362 MRPS5 ZNF514 ZNF2 ENSG00000289685 FAHD2A ENSG00000248821 ASTL AC012307.1 STARD7 ENSG00000204685 TMEM127 CIAO1 SNRNP200 AC021188.1 ITPRIPL1 NEURL3 LOC105373496
ARID5A KANSL3 LMAN2L CNNM4 ANKRD23 ANKRD39 ANKRD36 ANKRD36B COX5B ACTR1B ZAP70 TMEM131 INPP4A UNC50 COA5 MGAT4A TSGA10 AC079447.1 C2orf15 LIPT1 ENSG00000273155 MITD1 MRPL30 TXNDC9 CHST10
NMS PDCL3 LINC01849 ENSG00000289077 RPL31 AC016738.1 TBC1D8 TBC1D8-AS1 RNF149 MIR5696 CREG2 MAP4K4 ENSG00000281162 ENSG00000289167 IL1R1 IL18R1 SLC67A2 TMEM182 LINC01102 LOC124900520 LINC01159 MRPS9 MRPS9-AS2 TGFBRAP1 TSLIG2
ENSG00000272994 FHL2 LINC02946 NCK2 UXS1 ST6GAL2 SULT1C2 SULT1C4 GCC2 LIMS1 GCC2-AS1 LIMS1-AS1 SH3RF3 ENSG00000259863 SEPTIN10 SOWAHC NPHP1 MTLN BUB1 LOC105373554 ACOXL-AS1 MIR4435-2HG DBF4P2 AC017002.6 ANAPC1
MERTK TMEM87B AC093675.1 FBLN7 ZC3H8 POLR1B CHCHD5 ENSG00000237753 CKAP2L IL37 IL1RN PSD4 PAX8 ENSG00000234997 ENSG00000225398 PGM5P4-AS1 ENSG00000287165 WASH2P RABL2A RPL23AP7 SLC35F5 ACTR3 AC110769.2 LOC124906194 DDX18
ENSG00000224967 CCDC93 ENSG00000279227 INSIG2 ENSG00000226856 STEAP3 DBI C2orf76 TMEM37 SCTR-AS1 EPB41L5 TMEM185B RALB INHBB LINC01101 AC073257.2 AC073257.1 RNU4ATAC ENSG00000265451 CLASP1 NIFK-AS1 NIFK TSN GYPC RNU7-182P
BIN1 ERCC3 AC068282.1 AC010976.1 IWS1 LIMS2 GPR17 SFT2D3 WDR33 POLR2D SAP130 UGGT1 ENSG00000289982 POTEF MED15P9 CCDC74B SMPD4 VMA22 IMP4 PTPN18 FAM168B PLEKHB2 LOC100420006 MED15P3 MIR4784
CCDC74A LINC03124 AC097532.2 AC097532.3 GPR39 MGAT5 CCNT2 ENSG00000224043 R3HDM1 ZRANB3 UBXN4 MCM6 DARS1 DARS1-AS1 HNMT ARHGAP15 QTMAN ACVR2A ORC4 MBD5 KIF5C LYPD6B LYPD6 MMADHC MMADHC-DT
RBM43 NMI ARL5A CACNB4 ENSG00000283228 STAM2 AC079790.2 FMNL2 ARL6IP6 PRPF40A RPRM LINC01876 NR4A2 GPD2 ACVR1 UPP2 UPP2-IT1 PKP4-AS1 WDSUB1 MARCHF7 AC009961.1 CD302 AC009961.4 RBMS1 MIR4785
TANK ENSG00000224467 PSMD14 PSMD14-DT TBR1 AC008063.2 IFIH1 GCA GRB14 COBLL1 GALNT3 AC009495.3 TTC21B SCN9A B3GALT1 AC073050.1 NOSTRIN SPC25 FASTKD1 PPIG PHOSPHO2 CFAP210 ENSG00000213160 LOC124900531 SSB
METTL5 ENSG00000213981 ERICH2 ENSG00000234350 GORASP2 TLK1 DYNC1I2 SLC25A12 HAT1 DLX1 DLX2-DT LOC105373742 ITGA6 MAP3K20 SP3 ENSG00000289296 LINC01960 OLA1 CIRSR SCRN3 GPR155 ENSG00000226853 CHRNA1 AC010894.3 RNU6-1290P
ATF2 MIR933 AC096649.1 ATP5MC3 ENSG00000289349 HAGLR MTX2 HNRNPA3 AC079305.3 MIR4444-1 NFE2L2 AC079305.1 AGPS AGPS-DT IFT70B ENSG00000237655 IFT70A PDE11A RBM45 OSBPL6 CHROMR PRKRA PJVK PLEKHA3 ENSG00000237298
SESTD1 CWC22 UBE2E3 ENSG00000236153 MIR4437 ENSG00000289389 ITPRID2 ENSG00000260742 PDE1A FRZB NCKAP1 DUSP19 NUP35 FSIP2 ENSG00000226747 ZC3H15 ITGAV FAM171B CALCRL TFPI WDR75 ENSG00000288866 SLC40A1 ASNSD1 ASDURF
ENSG00000286165 ANKAR OSGEPL1 OSGEPL1-AS1 PMS1 ORMDL1 HIBCH INPP1 MFSD6 NEMP2 NEMP2-DT NAB1 AC006460.2 GLS AC005540.1 STAT1 MYO1B MYO1B-AS1 NABP1 ENSG00000288900 CAVIN2 ENSG00000233766 ENSG00000213946 ENSG00000226242 DNAH7
HECW2 CCDC150 ENSG00000282836 GTF3C3 PGAP1 ANKRD44 ENSG00000225979 SF3B1 COQ10B HSPE1 HSPD1 HSPE1-MOB4 MOB4 MARS2 PLCL1 SATB2 SATB2-AS1 FTCDNL1 C2orf69 LOC101927687 TYW5 MAIP1 SPATS2L KCTD18 SGO2
AOX1 ENSG00000237166 ENSG00000291279 BZW1 BZW1-AS1 CLK1 NIF3L1 PPIL3 ORC2 ENSG00000183308 NDUFB3 HYCC2 CFLAR CFLAR-AS1 CASP10 CASP8 ALS2 FZD7 AC069148.1 SUMO1 NOP58 BMPR2 AC064836.3 ICA1L CARF
WDR12 NBEAL1 CYP20A1 ENSG00000289294 ABI2 RAPH1 NRP2 ENSG00000227946 NDUFS1 EEF1B2 ZDBF2 CREB1 ENSG00000223725 METTL21A CCNYL1 FZD5 PLEKHM3 IDH1 PIKFYVE RPE KANSL1L ACADL CPS1 LANCL1 ENSG00000288732
ERBB4 IKZF2 AC079610.1 SPAG16 ENSG00000196096 ATIC MREG PECR TMEM169 XRCC5 LINC01963 SMARCAL1 ENSG00000235042 RPL37A RPL37A-DT IGFBP2 ENSG00000233143 TNS1 TNS1-AS1 ARPC2 AAMP PNKD TMBIM1 SLC11A1 CTDSP1
USP37 CNOT9 BCS1L ZNF142 RNF25 STK36 TTLL4 CYP27A1 LOC124906119 CDK5R2 MIR375 CFAP65-AS1 NHEJ1 CNPPD1 ENSG00000290093 AC068946.3 ZFAND2B ANKZF1 ATG9A DNAJB2 MIR153-1 PTPRN GMPPA AC053503.5 ENSG00000227432
CHPF TMEM198 INHA OBSL1 STK11IP AC009955.2 LOC105373888 ENSG00000231802 MOGAT1 ACSL3 WDFY1 ENSG00000286239 MRPL44 ENSG00000289265 IRS1 AC010735.2 RHBDD1 ENSG00000290086 COL4A4 COL4A3 MFF MFF-DT SLC19A3 CCL20 DNER
TRIP12 FBXO36 SP110 SP140L ENSG00000279964 SP100 CAB39 ITM2C ENSG00000230385 C2orf72 ARMC9 AC017104.1 B3GNT7 AC017104.3 NUCLEOLIN LINC00471 NMUR1 COPS7B DIS3L2 ENSG00000204121 AC068134.2 ALPI CHRND EIF4E2 TIGD1
MIR5001 EFHD1 ENSG00000237126 GIGYF2 NGEF LOC101928881 ATG16L1 DGKD AC013726.1 HJURP ARL4C LOC101927896 SH3BP4 AGAP1 AGAP1-IT1 GBX2 GBX2-AS1 COPS8 COPS8-DT ENSG00000222449 RAB17 RAB17-DT RAMP1 SCLY ILKAP
HES6 PER2 ENSG00000283635 AC012485.2 IFT54 ASB1 AC016999.1 NDUFA10 COPS9 OTOS AC124861.1 GPC1 MIR149 ANKMY1 DUSP28 RNPEPL1 CAPN10 CAPN10-DT GPR35 AGXT MAB21L4 CROCC2 AC093585.1 MTERF4 ENSG00000289253
PPP1R7 PASK ANO7 HDLBP SEPTIN2 FARP2 ATG4B THAP4 DTYMK ING5 D2HGDH AC114730.1 ENSG00000235151 PDCD1 ENSG00000233806 ENSG00000289556 LINC03100 ENSG00000291147 AL034548.1 C20orf96 ZCCHC3 NRSN2 NRSN2-AS1 TRIB3 RBCK1
TBC1D20 CSNK2A1 TCF15 SRXN1 FAM110A PSMF1 AL110114.1 TMEM74B ENSG00000274269 SDCBP2 SDCBP2-AS1 FKBP1A ENSG00000274322 MIR6869 SIRPA AL117335.1 STK35 ENSG00000226644 ENSG00000286022 AL121899.4 ENSG00000289955 SNRPB ZNF343 ENSG00000256566 NOP56
MIR1292 IDH3B ENSG00000228293 EBF4 RPL19P1 TMEM239 PCED1A VPS16 PTPRA MRPS26 UBOX5-AS1 UBOX5 FASTKD5 LZTS3 ENSG00000289183 DDRGK1 ITPA ENSG00000289494 SLC4A11 AL109976.1 DNAAF9 SIGLEC1 ADISSP SPEF1 CDC25B
CENPB ENSG00000274949 AP5S1 MAVS PANK2 ENSG00000229539 SMOX ADRA1D PRNP AL133396.2 RASSF2 SLC23A2 AL121890.5 TMEM230 CDS2 PCNA GPCPD1 SHLD1 TRMT6 MCM8 ENSG00000286235 CRLS1 MCM8-AS1 FERMT1 TMX4
ENSG00000229766 ENSG00000182621 ANKEF1 SLX4IP AL161938.1 BTBD3 TASP1 ESF1 NDUFAF5 MACROD2 LOC613266 SNRPB2 AL034428.1 BFSP1 AL035045.1 SNX5 MGME1 OVOL2 KAT14 PET117 ZNF133 DZANK1 POLR3F RBBP9 SEC23B
SMIM26 ENSG00000284776 DTD1 LINC00652 LCDR SLC24A3 AL136090.1 ENSG00000287430 RIN2 AL121761.1 NAA20 CFAP61 CRNKL1 ENSG00000280229 RNA5SP477 ENSG00000226875 XRN2 AL117332.1 ENSG00000258197 PAX1 LOC284788 ENSG00000230400 LOC124904963 ENSG00000279164 RNA5SP478
